Organism: Homo sapiens
Source: GeneSigDB
Tissue: In Vitro
Study organism: Human
Platform: affy_U133Plus2
Source paper: PMID 20042535, TableS2b1

Genes (23):
IGFBP5 IGF2BP2 PROK1 MEGF10 EGF MET GDF15 PDGFA HGF TGFB2 HBEGF IGF1R IGFBP3 FGF7 TGFA IGFBP7 IGFBP1 FGFR2 TYMP IGF2BP3 PDGFRA VEGFB FGF18

Signature: InVitro_Haouzi10_24genes
Supplemental Table S2. List of growth factor (B) genes significantly modulated during the endometrial receptivity in natural cycles and their fold change in stimulated cycles. Some of them are not significantly modulated in stimulated cycles (-) either under GnRH agonist long than antagonist protocols.
